Transcription factor: ETS2 (ETS proto-oncogene 2, transcription factor)
Species: Homo sapiens
Database: ChEA3, Enrichr query co-occurrence library
Content: the 300 genes that most often appear with the factor in gene lists submitted for enrichment analysis

Co-occurring genes (299):
EGR1, BHLHE40, DUSP12, FOS, JUN, ATF3, CDKN1A, JUNB, IER3, GADD45B, MYC, KLF4, KLF6, NFKBIA, SGK1, CEBPB, ZFP36, THBS1, DDIT4, DUSP6, TNFAIP3, HOOK2, NCOA3, FOSL2, GADD45A,
SOCS3, TXNIP, NFIL3, BTG2, RHOB, CD44, DUSP5, TRIB1, PHLDA1, NDRG1, VEGFA, BTG1, PTGS2, PXDN, MAFF, PPP1R15A, IRF1, RGS2, ID2, DLEC1, LONP1, PLK2, ETS1, CEBPD, CCN1,
ADM, HMOX1, HBEGF, ANXA1, BCL6, PLAUR, CCN2, CXCL2, IRS2, TGM2, EPAS1, SLC38A1, AURKB, SDC4, PRNP, ID1, EMP1, ID3, ZFP36L1, CCND1, CITED2, NFKBIZ, CXCL10, SERPINE1, SLC2A1,
NR4A1, ERRFI1, CSRNP1, ICAM1, NAMPT, VIM, IL1B, TINAGL1, ITM2C, TGFBI, GATD3, PFKFB3, MT2A, DDR2, IFITM3, NR4A2, LRIG1, GDF15, LGALS3, AHNAK, KLF10, FOSB, SMAD3, TIMP3, CD55,
SOD2, TSC22D3, TNFRSF12A, ADAMTS1, MXD1, CCND2, KLF9, BCL3, ANXA2, CNTN1, ARID5B, ITGA6, CD9, SOCS2, ZFP36L2, CXCR4, CSTB, HIF1A, SLC7A5, SLC2A3, ACTN1, TNFAIP2, TSC22D1, MCL1, MAFB,
SLC38A2, SIK1, LDLR, RND3, KLF2, KLF5, STAT1, INSIG1, SERPINB8, LITAF, LGALS1, PMAIP1, NEDD9, PLPP3, CCL2, TGIF1, HSPB1, JUND, BIRC3, ACSL1, PDE4B, CAV1, CLU, AHR, ABCA1,
EGR2, PTP4A3, IER5, IGFBP3, NFKB1, SLC25A21, DUSP4, SLC7A11, STAT3, BASP1, TRAF3, GSN, C3, IER2, ATP1B1, DPYSL2, EDN1, CTDSP2, IGFBP4, FLNB, SMAD7, TFRC, S100A6, S100A10, ENC1,
PLAU, EPHA2, SMIM29, SOX4, RCAN1, TIPARP, GBP2, TUBB6, SQSTM1, CD83, JAG1, FOXO1, PLIN2, FKBP5, FTH1, ANXA3, TGFBR2, IFRD1, PRDM1, CTSC, TIMP1, CD14, SPARC, ELL2, RUNX1,
G0S2, PLSCR1, LMNA, XBP1P1, CYP1B1, MAP3K8, HERPUD1, CDC42EP3, FHL2, UPP1, CLIC4, HOOK1, SRGN, MTHFD2, AKAP12, NFE2L2, COL4A1, FOSL1, FN1, THBD, CXXC1, PIK3R1, NR3C1, LY6E, PLPPR3,
TNFRSF21, TCF7L2, GLUL, DUSP10, MARCKS, IFIT3, PRKCSH, GADD45G, IFITM2, ADRB2, B2M, LGALS3BP, GJA1, HSPA5, IFIT2, CTSB, POLR1G, ARL4C, SLC20A1, CA2, EFNB2, HECA, SORL1, TOB1, TNS1,
IL6, NRP1, TAGLN2, PKN1, VCAN, GPX3, SELENOP, ITGA5, UGCG, DHRS3, CXCL1, GABARAPL1, MGLL, PDPK1, MAF, LDHA, PIM3, PGAP3, APP, PMEPA1, TM4SF1, ALCAM, ISG20, GCH1, ZBTB16,
TIMP2, GEM, MYH9, CSF1, MARCKSL1, SOX9, PDLIM1, EFNA1, MLF2, TPM1, MTSS1, KDM6B, MYADM, S100A8, RELB, CSRP1, ACTB, DNPEP, DDIT3, S100A4, NUPR1, EFNA2, FSCN1, TGFBR3
